CD14 monocyte, Peripheral blood
Homo sapiens, CellMarker 2.0

Papers: DoubletFinder: Doublet Detection in Single-Cell RNA Sequencing Data Using Artificial Nearest Neighbors. Cell systems 2019 (PMID 30954475) | Single Cell Transcriptomics Implicate Novel Monocyte and T Cell Immune Dysregulation in Sarcoidosis. Frontiers in immunology 2020 (PMID 33363531)
Tissue: Peripheral blood
Condition: normal

Marker genes (3):
- CD14 (CD14 molecule): experiment (PMID 30954475)
- LYZ (lysozyme): experiment (PMID 33363531)
- S100A8 (S100 calcium binding protein A8): experiment (PMID 30954475)
